PMC3039924__F1
Homo sapiens, Harmonizome dataset PFOCR Pathway Figure Associations 2023

Insulin-like growth factor receptor 1 (IGF1R) signaling pathway and potential mechanisms of resistance to IGF1R blockade (red asterisks) (Pathway Figure Optical Character Recognition, )

Study: PMC3039924
Link: https://pfocr.wikipathways.org/figures/PMC3039924__F1.html
Set type: pathway

Genes (11):
BAD, EGFR, IGF2R, INSR, IRS1, MTOR, PDK1, PTEN, RHEB, RICTOR, TSC1
